Organism: Homo sapiens
Source: Harmonizome dataset GO Biological Process Annotations 2025
Set type: biological process
Association: gene-biological process associations from curated gene annotations
Measurement: association by literature curation

Genes (7):
- APOC2 (apolipoprotein C2)
- APOE (apolipoprotein E)
- APP (amyloid beta precursor protein)
- CTSD (cathepsin D)
- MTTP (microsomal triglyceride transfer protein)
- NPC1L1 (NPC1 like intracellular cholesterol transporter 1)
- OLR1 (oxidized low density lipoprotein receptor 1)

Set: lipoprotein metabolic process
The chemical reactions and pathways involving any conjugated, water-soluble protein in which the nonprotein group consists of a lipid or lipids. (Gene Ontology, GO_0042157)
Link: http://amigo.geneontology.org/amigo/term/GO:0042157
